Disease: parastremmatic dwarfism
Species: Saccharomyces cerevisiae S288C
Database: Alliance of Genome Resources disease annotations
Description: An osteochondrodysplasia characterized by severe dwarfism, kyphoscoliosis, stiffness of large joints and bowing and twisting of lower limbs that has material basis in heterozygous mutation in the TRPV4 gene on chromosome 12q24.11.
Identifier: DOID:0111539
Synonyms: parastremmatic dysplasia
Parent terms: is a autosomal dominant disease; is a scoliosis; is a intellectual disability; is a osteochondrodysplasia; is a kyphosis; is a Dwarfism
Evidence codes: IEA electronic annotation

Associated genes (1):
- YVC1 (Yvc1p): implicated via orthology, IEA based on TRPV4 (Hsa)
